SRF-21415370-HL-1-MOUSE
Mus musculus (genes given as human orthologs), Harmonizome dataset ChEA Transcription Factor Binding Site Profiles

Study: PMID:21415370
Set type: transcription factor binding site profile
Association: gene-transcription factor binding site profile associations from low-throughput or high-throughput transcription factor functional studies
Measurement: association by data aggregation

Genes (1371):
AAMDC, AAR2, AARS2, ABCB10, ABCC5, ABCD4, ABCE1, ABCF3, ABHD11, ABHD14A, ABHD6, ABHD8, ABLIM1, ABR, ABRA, ACAD8, ACADSB, ACADVL, ACAP3, ACAT1, ACBD4, ACBD5, ACBD6, ACCS, ACER3,
ACIN1, ACP6, ACTC1, ACTR3, ACTR6, ACTR8, ACYP2, ADAM15, ADAMTS10, ADAMTS5, ADCK1, ADD1, ADD2, ADORA1, ADPRHL1, ADPRM, ADSS2, AFF1, AFMID, AGA, AGER, AGTPBP1, AGTRAP, AHNAK, AIF1L,
AIMP1, AIP, AK1, AK2, AKIRIN1, AKR1B10, AKT2, ALAD, ALDH4A1, ALDH9A1, ALG11, ALG14, ALMS1, ALS2, AMDHD2, AMPD2, AMZ2, ANAPC2, ANGEL2, ANKRD12, ANKS1A, ANXA5, AOX1, AP1M1, AP5S1,
APAF1, APEX1, APH1B, APOBEC2, ARHGAP1, ARHGAP12, ARHGAP18, ARHGEF10, ARHGEF19, ARID5B, ARL15, ARL4A, ARL6IP5, ARMC6, ARMC7, ARMH1, ARMH3, ASPSCR1, ASS1, ATF2, ATF4, ATF7, ATG5, ATG7, ATG9B,
ATP10A, ATP10D, ATP5F1B, ATP5F1C, ATP5F1D, ATP5MF, ATP5MJ, ATP5PF, ATP6V0C, ATP6V0E1, ATP6V0E2, ATP6V1B2, ATP6V1E1, AXL, B3GLCT, B3GNT1, B9D2, BABAM2, BAD, BAK1, BANF1, BAZ2A, BBOF1, BBS2, BBS9,
BCAS2, BCKDHA, BCL2L12, BEND6, BICD1, BIRC6, BLOC1S2, BLOC1S3, BMAL1, BOLA3, BRD10, BRD4, BRIP1, BRME1, BSG, BST2, BTBD10, BTD, BUB1B, BUD23, BUD31, BYSL, C11orf24, C11orf58, C12orf43,
C14orf119, C15orf40, C16orf90, C22orf23, C2orf42, C2orf68, C2orf81, C4orf33, C6orf47, C7orf25, C8orf48, C8orf82, C9orf43, C9orf72, C9orf85, CAB39L, CAMLG, CAV1, CAV3, CBLL1, CBR4, CBX5, CCDC138, CCDC142, CCDC15,
CCDC150, CCDC159, CCDC181, CCDC86, CCDC87, CCDC88C, CCDC97, CCNB2, CCNDBP1, CCNG2, CCNL1, CCRL2, CCT2, CCT5, CCT6A, CCT6B, CD151, CD274, CD47, CDC25A, CDC6, CDCA8, CDK5RAP1, CDKN1B, CELF2,
CEP15, CEP152, CEP162, CEP63, CEP97, CFAP119, CHCHD2, CHCHD6, CHD9, CHEK1, CHPF2, CHURC1, CIAO1, CIAO2A, CIART, CIPC, CISD1, CISD3, CITED2, CKMT2, CKS1B, CLCN4, CLIC1, CLPTM1L, CLTA,
CLU, CNPY2, COG5, COIL, COLEC12, COLGALT1, COMMD7, COMTD1, COPS4, COQ10B, COQ7, COQ9, COX4I1, COX6A2, CPLANE2, CR1L, CRBN, CRCP, CREB1, CREBL2, CREG1, CRIPT, CRPPA, CRY2, CRYAB,
CSAD, CSNK2B, CST6, CSTB, CSTF2T, CTDSPL2, CTSA, CTSF, CTTNBP2NL, CTU1, CUEDC2, CUTC, CYB561D1, CYFIP1, DAD1, DARS2, DBNDD2, DCAF11, DCAF13, DCTN6, DDX10, DDX17, DDX18, DDX19A, DDX42,
DDX5, DDX54, DDX59, DEF8, DENND10, DENND2B, DENND4B, DEXI, DGKA, DGLUCY, DHFR, DHODH, DHRS1, DHRS4, DHX15, DHX38, DHX40, DIXDC1, DLGAP5, DMAC2L, DMAP1, DMTF1, DNAH9, DNAI7, DNAJB9,
DNAJC10, DNAJC12, DNAJC14, DNAJC17, DNAJC18, DNAJC25, DNAJC4, DNLZ, DPAGT1, DPH3, DPM3, DRC2, DSTN, DTD1, DTD2, DTWD1, DTX3L, DTYMK, DUS2, DUSP12, DUSP19, DYNC2I2, DYNLT2B, DYNLT5, E2F1,
E2F7, EAF1, ECH1, ECI2, ECRG4, ECT2, EDEM1, EDEM2, EED, EEF1A2, EEF1AKMT1, EEF1G, EEF2, EFCAB11, EIF1AD, EIF2AK1, EIF2AK2, EIF2AK4, EIF2S2, EIF3D, EIF3K, EIF3M, EIF5B, EIPR1, ELP2,
ELP5, ELP6, EME2, EML1, EMSY, ENGASE, ENO1, ENSA, EPB41L5, EPHA3, EPHA4, EPHX1, ERAL1, ERCC3, ESD, ESR2, ESRRG, ETFB, ETV4, EXD1, EXOC1, EXOC3, EXOSC3, EXOSC4, EXOSC5,
EXOSC7, EXT2, EXTL2, EZH2, FAAP20, FAAP24, FAM13C, FAM161A, FAM178B, FAM219A, FAM219B, FAM227A, FAM53B, FAM53C, FAN1, FANCI, FARSA, FARSB, FASTK, FBL, FBXL13, FBXL18, FBXL6, FBXL8, FBXL9P,
FBXO4, FBXO48, FBXO9, FCF1, FECH, FEM1C, FERRY3, FGFR1, FGGY, FHDC1, FHIP2A, FILIP1, FIS1, FKBP15, FKTN, FLT3LG, FNBP4, FNTB, FOXRED1, FOXS1, FRG1, FRMD4A, FRRS1, FRYL, FTL,
FUZ, FXN, FYRD1, FZD8, GABPB2, GAK, GALNT11, GALT, GART, GAS2, GATA5, GATB, GCC1, GCFC2, GCHFR, GDF15, GDF6, GDPD1, GDPGP1, GEMIN6, GGCX, GGPS1, GIN1, GINS3, GLE1,
GLYR1, GM2A, GMFB, GMPR2, GMPS, GNAI3, GNG2, GNL3, GOLGA7, GOLIM4, GPA33, GPAA1, GPALPP1, GPAT3, GPATCH11, GPATCH3, GPATCH4, GPR107, GPR108, GPR88, GPT2, GPX4, GRB2, GSS, GSTM1,
GSTM2, GSTO1, GSTP1, GTF2E1, GTF3C2, GTPBP6, GUCY1A1, GUSB, H2AC21, H4C16, H4C8, HADHA, HADHB, HAND2, HARBI1, HARS1, HAUS5, HDAC10, HEATR1, HEMK2, HERC1, HIGD2A, HIKESHI, HILPDA, HIRA,
HLTF, HMBOX1, HMGCL, HMMR, HNRNPH1, HNRNPLL, HNRNPUL2, HOMER1, HOOK2, HSDL2, HSP90AB1, HTRA1, HTRA2, HTT, IBA57, IDI1, IER5, IFRD2, IFT122, IFT140, IFT25, IFT56, IK, IL11RA, IL15,
IL15RA, IL17D, IL6, IL6R, ILF2, IMMT, INCA1, ING1, INKA1, INO80C, INPP5B, INSR, INTS3, IPO11, IPO8, IQGAP3, IRGQ, ISCA2, ITFG2, ITGA1, ITGA2B, IVD, JADE1, JMJD1C, JMJD4,
JMJD6, KATNAL2, KATNIP, KAZALD1, KBTBD12, KBTBD7, KCNAB3, KDM5B, KDM8, KHDC4, KIAA0825, KIF15, KIF18B, KIFBP, KLF13, KLF3, KLF6, KLF7, KLHL18, KLHL42, KLHL9, KLRG2, KPTN, KRR1, KYAT3,
L3HYPDH, L3MBTL2, LACTB2, LAMTOR1, LAMTOR4, LAP3, LARGE1, LARP4, LARP7, LCORL, LDAF1, LDB3, LDHA, LDLR, LEO1, LGALS8, LGALS9, LIAS, LIG4, LIN37, LIPT1, LIPT2, LMNA, LRCH1, LRPAP1,
LRPPRC, LRRC27, LRRC63, LRRCC1, LSM2, LSM5, LSS, LTN1, LYAR, LYRM1, LYRM7, MAD1L1, MAD2L1BP, MAGI1, MAK16, MAN1B1, MAP1A, MAP3K8, MAPK9, MAPKAP1, MAPKAPK3, MARCHF2, MAT2B, MBOAT2, MCCC2,
MCFD2, MCL1, MCM7, MDC1, MDP1, MEAF6, MEAK7, MED28, MED31, MED7, MEGF9, METAP1D, METTL17, METTL3, METTL8, MFAP1, MFN1, MGA, MICU1, MIDEAS, MIEF2, MIEN1, MIMS1, MINDY1, MINDY3,
MINDY4, MIS18A, MITD1, MIX23, MLLT3, MMACHC, MMS19, MNAT1, MNS1, MOB2, MOCS2, MOGAT1, MON1A, MON1B, MORN2, MPHOSPH10, MPI, MPV17L, MPZ, MRE11, MRGBP, MRM2, MRM3, MRPL27, MRPL44,
MRPL58, MRPS15, MRPS27, MRRF, MSANTD3, MTERF4, MTFMT, MTHFR, MTNAP1, MTRF1, MTRFR, MTSS1, MUC3A, MUS81, MXI1, MYBBP1A, MYG1, MYH10, MYL1, MYL4, MYLK3, MYNN, MYO18A, NAA38, NABP1,
NADSYN1, NAGK, NAGLU, NAPB, NAPG, NARF, NAT10, NCAPD3, NCOA4, NDNF, NDUFA12, NDUFA5, NDUFA7, NDUFAF2, NDUFB8, NDUFC1, NEDD4L, NEK1, NEMF, NEMP2, NEURL2, NFE2L1, NFE2L2, NFS1, NFYB,
NICN1, NISCH, NKTR, NME3, NMNAT3, NOCT, NOL6, NOL8, NOLC1, NOSIP, NOVA2, NQO2, NR2C2, NRM, NSA2, NSL1, NSMCE1, NSRP1, NSUN4, NSUN5, NUBP2, NUCB1, NUDT14, NUDT19, NUDT5,
NUDT6, NUMBL, NXT1, OARD1, OASL, OAT, OBI1, OBSL1, OCEL1, OGDH, OGFOD1, OGG1, OPALIN, ORC5, ORMDL3, OS9, OSGEPL1, OSTF1, OTUD6B, OXA1L, OXLD1, OXR1, OXSM, PA2G4, PACRGL,
PACSIN3, PAFAH2, PALB2, PALS2, PARD6A, PARN, PARP2, PARP3, PARPBP, PAX3, PBXIP1, PCDH7, PCID2, PCMTD1, PCMTD2, PDCD2, PDCL, PDE2A, PDE4B, PDE4DIP, PDIA5, PDSS1, PECR, PEF1, PER1,
PEX1, PEX11G, PEX3, PEX7, PFAS, PFDN2, PFDN5, PFKFB2, PFN4, PGGHG, PHF3, PHF5A, PHKB, PHKG1, PHLDB3, PIGL, PIGQ, PIGX, PIGY, PIH1D2, PIK3C3, PIM1, PISD, PITRM1, PKD2L2,
PKIG, PLEC, PLEKHA2, PLEKHA4, PLEKHA7, PLEKHB1, PLIN3, PLPP3, PM20D2, PMS2, PNKD, PNPLA3, PNPO, PNPT1, POC1A, POLDIP3, POLH, POLI, POLM, POLR1E, POLR2A, POLR2F, POLR2G, POLR2I, POLR3G,
POLR3GL, POLR3H, POMGNT1, PON3, POP1, PPFIA1, PPOX, PPP1R11, PPP1R7, PPP2R5C, PPP6C, PPT1, PRDM9, PRDX2, PRIM1, PRIM2, PRKAB2, PRKCE, PRKCSH, PRMT1, PRMT2, PRMT9, PRORP, PRPF38A, PRPF4,
PRPF6, PRRC2A, PRRC2C, PRSS36, PRUNE2, PRX, PRXL2C, PSMB5, PSMC5, PSMD7, PSMD8, PSMF1, PSMG3, PTCD1, PTCD3, PTDSS1, PTPN21, PTRH2, PYCR2, PYROXD1, PYROXD2, QRICH1, QSOX2, RAB11B, RAB13,
RAB1B, RAB23, RAB27A, RAB30, RAB33B, RABIF, RAD18, RAD51, RAD51C, RAD9B, RAF1, RALGAPA1, RAMAC, RANBP10, RARB, RASA4, RASAL2, RASGRP3, RASL10B, RASL11A, RBBP9, RBM12B, RBM15, RBM19, RBM4,
RBM43, RBMX, RCC1L, RCL1, RCN2, RESF1, REXO2, RFC3, RFESD, RFX5, RGS6, RHOF, RILP, RIOK2, RIOX1, RMDN3, RNASEH1, RNASEL, RND1, RND2, RNF122, RNF13, RNF168, RNF185, RO60,
RPL26, RPL37A, RPL7L1, RPL9, RPLP2, RPN1, RPP14, RPP30, RPRD2, RPS3A, RPS6KC1, RPUSD2, RPUSD3, RRAS2, RRM2B, RRP12, RRP15, RRP1B, RRP7A, RSL1D1, RSPH14, RSRC1, RSU1, RTCB, RTN3,
RTN4IP1, RUFY1, RWDD4, SAAL1, SAC3D1, SAMD5, SAMHD1, SANBR, SARDH, SARS1, SARS2, SAXO2, SCAF8, SCAMP2, SCAMP3, SCAMP4, SCD5, SCFD2, SCOC, SCPEP1, SCRN2, SDAD1, SDCCAG8, SDHA, SDHAF3,
SEC13, SEC22A, SEC24C, SEC61A1, SEC62, SELENOH, SELENOI, SELENOK, SELENOM, SELENOW, SEMA3A, SEMA3G, SENP8, SERAC1, SERF2, SERINC1, SERINC3, SERPINB9, SESN1, SETD6, SETMAR, SETX, SF3B2, SF3B5, SFXN4,
SFXN5, SGF29, SGMS1, SH3YL1, SHMT1, SHPK, SHPRH, SIAE, SIDT1, SIRT6, SKA2, SKA3, SKIC8, SLC12A6, SLC12A7, SLC15A4, SLC16A5, SLC1A4, SLC20A1, SLC25A20, SLC25A26, SLC25A32, SLC25A37, SLC27A1, SLC27A3,
SLC29A1, SLC29A3, SLC2A6, SLC2A9, SLC31A1, SLC33A1, SLC35B2, SLC35B3, SLC35D4, SLC35F6, SLC39A9, SLC3A2, SLC41A1, SLC43A2, SLC46A3, SLC50A1, SLC66A1, SLC67A2, SLC8A1, SLFN13, SLIRP, SLX4IP, SMAP2, SMARCA2, SMC6,
SMG6, SMG9, SMIM12, SMPD1, SMPD2, SMPDL3B, SMYD1, SMYD3, SMYD4, SNAPC1, SNAPC2, SNAPIN, SNRPA, SNUPN, SNX11, SNX16, SNX17, SNX21, SNX27, SORL1, SPAG7, SPATS1, SPATS2, SPCS3, SPG11,
SPPL2A, SPR, SREBF1, SRP14, SRP72, SRPK2, SRPRB, SRR, SRSF11, SRSF3, SRXN1, ST6GALNAC4, STAG1, STAT2, STAT3, STAT6, STEAP2, STK11IP, STK36, STOM, STOML1, STRA13, STX11, STX17, STX8,
STXBP2, SUCLG1, SUFU, SUGP1, SUMF1, SUMO3, SURF1, SYNE1, SYNJ2, SYNJ2BP, SZRD1, TACC3, TAF6L, TAF8, TAPBP, TAS1R1, TASP1, TATDN1, TBC1D13, TBC1D17, TBC1D23, TBCCD1, TBCE, TBL3, TCAF1,
TCAM1P, TCF25, TCTN2, TEX10, TFB1M, TFB2M, TFDP1, TFDP2, TFPT, TGDS, TGOLN2, THTPA, TIFA, TIMM10B, TIMM44, TIMM8B, TJP2, TKFC, TM9SF4, TMCO6, TMED10, TMEM101, TMEM109, TMEM11, TMEM115,
TMEM116, TMEM128, TMEM135, TMEM14C, TMEM160, TMEM168, TMEM176A, TMEM183A, TMEM209, TMEM260, TMEM33, TMEM38B, TMEM43, TMEM60, TMEM67, TMEM70, TMEM87A, TMEM9, TMX4, TNFAIP1, TNFRSF12A, TNNT2, TNS2, TOE1, TOMM7,
TOP1, TOP1MT, TOP3A, TOP3B, TOR1AIP2, TOR2A, TP53INP2, TP53RK, TPH1, TPMT, TPP1, TPR, TPRKB, TRA2A, TRAF5, TRAP1, TRAPPC13, TRAPPC2L, TRAPPC6A, TRAPPC9, TRIM28, TRIM36, TRIM39, TRIM41, TRIM55,
TRIM72, TRIOBP, TRMT10A, TRMT10B, TRMT2A, TROAP, TSEN54, TSFM, TSGA10, TSLIG2, TSLIG3C, TSNAXIP1, TSPAN12, TSPYL5, TSSC4, TTC1, TTC27, TTC32, TTF1, TTF2, TTLL5, TTN, TUBA1C, TUBGCP5, TULP3,
TUSC3, TUT1, TWNK, TXNDC17, TXNDC9, TXNL1, TXNRD1, TYK2, TYW2, UBAP1, UBE2D1, UBE2D3, UBE2L6, UBE2S, UBE4A, UBE4B, UBFD1, UBIAD1, UBP1, UBXN1, UBXN8, UCP2, UNC50, UQCC1, UQCR10,
UROD, UROS, USP14, USP39, USP4, USP48, USP8, UTP18, UTP25, UTP4, UTRN, VCPIP1, VCPKMT, VIPAS39, VKORC1, VMA12, VPS33A, VPS41, VPS4B, VPS50, VPS51, VPS52, VRK3, WBP1, WDCP,
WDR33, WDR55, WDR6, WDR73, WDR74, WNT10A, WNT11, WRAP53, WRN, WSB2, WWTR1, XRCC6, XRN1, XYLB, YDJC, YJU2, ZBTB42, ZBTB8A, ZC3H11A, ZC3H12A, ZC3H8, ZCCHC17, ZCCHC9, ZDHHC17, ZFAT,
ZFP1, ZFP14, ZFP28, ZFP90, ZFR2, ZFYVE19, ZKSCAN1, ZMAT5, ZMYM1, ZNF106, ZNF184, ZNF189, ZNF208, ZNF219, ZNF226, ZNF235, ZNF266, ZNF3, ZNF324, ZNF394, ZNF398, ZNF416, ZNF420, ZNF426, ZNF438,
ZNF446, ZNF519, ZNF585A, ZNF597, ZNF623, ZNF639, ZNF665, ZNF692, ZNF7, ZNF780A, ZNF8, ZNF846, ZNF91, ZNHIT2, ZRANB3, ZSCAN21, ZSCAN22, ZSWIM1, ZSWIM7, ZSWIM9, ZUP1
